PMC1395315__F5
Homo sapiens, Harmonizome dataset PFOCR Pathway Figure Associations 2023

Elevated Homocysteine is associated with atherosclerosis (Pathway Figure Optical Character Recognition, )

Study: PMC1395315
Link: https://pfocr.wikipathways.org/figures/PMC1395315__F5.html
Set type: pathway

Genes (8):
PPARA, LPL, ACE, TNF, PPARG, CD36, HMGCR, MMP9
